# spinocerebellar ataxia 19/22

Organism: Homo sapiens
Source: Alliance of Genome Resources disease annotations
Evidence codes: IAGP association of genotype and phenotype

An autosomal dominant cerebellar ataxia that is characterized by mild cerebellar ataxia, cognitive impairment, myoclonus and tremor.

Associated genes (1):
- KCND3 (potassium voltage-gated channel subfamily D member 3): implicated, IAGP

Identifier: DOID:0050970
Synonyms: SCA19; SCA22; spinocerebellar ataxia 19; spinocerebellar ataxia 22; spinocerebellar ataxia type 19/22
Parent terms: is a autosomal dominant cerebellar ataxia
